# HOXC13 (homeobox C13)

Organism: Homo sapiens
Source: ChEA3 tissue library, upper GI
Content: genes co-expressed with the factor in samples of this tissue

Co-expressed genes (300):
MTX1LP DEFB126 TLX1 SSTR5 C1QL4 HMX1 KRT9 GEMIN8P4 EGFR NEK2P4 EN1 HMGA1P8 SLC25A5P5 VAX2 RP5-961K14.1 MYBL2 HOXD12 PKM SCD SLC9A3P2 XRCC6P2 TIGD3 HOXD11 COL17A1 ALX4
PAX7 SRP9P1 AC018641.7 RP11-5P18.10 CDC25B ULBP3 ABHD17AP4 RP11-989E6.13 INHA PSPHP1 FOXM1 HOXC10 GJA3 ALG1L6P PPIAP9 ALPP AL021546.6 OR7C2 KRT74 RP11-146E13.5 POLD2P1 PDIA3 RP11-262H14.5 LHX3 RP11-458F8.1
YWHAZP2 KCNH4 TSSK6 CRYBB2 POTEF HOXD13 SUMF2 RP11-571M6.15 KLK14 RANP1 FAM53A AJUBA IQCJ-SCHIP1 RP11-603B24.2 FASN HDGF XRCC6 TPX2 CDH3 CCT6A NPBWR1 DUSP5P1 ANXA2P1 GTF2IP5 RP11-540B6.2
LMNB1 RP11-500M8.7 CHCHD2 PADI3 CCDC187 TEX19 HNRNPA1P59 YBX1P2 RANGAP1 OAS3 MCM7 MYOF EIF4H PFN1 HOXC9 YWHAG RP4-641G12.4 WNT3A CSE1L CHCHD2P8 PLK1 EIF5A MTSS2 NCAPD2 ANLN
RPN2 WNT7B CCT5 KCNJ5-AS1 G6PD HSPE1P3 GAPDHP38 HNRNPA1P8 SLC7A8 HNRNPA3P12 HNRNPA1P26 FSCN1 KLK6 VOPP1 KRT18P28 ESPNL ACTL8 AHCY SAPCD2 KRT8P5 PRPS1P2 GOT2 NUP210 RP11-61N20.3 CAPN1
RP11-565P22.6 KPNA2 KRT8P14 EMX1 AC078899.1 ISG15 VAV2 SLC3A2 POM121 FIBCD1 CTD-2033A16.2 GAPDH GAPDHP58 GAPDHP65 YBX1 ITGB4 EEF1A1P16 FAM201B GOLGA8K ITGA6 RP11-34P13.16 PXN VN1R20P LAMA5 CEP55
DARS2 ARTN ZNF488 RPSAP76 FERMT1 AC090945.1 CHCHD2P2 BNIP3P11 NUTM2F TSSK5P UBQLN4P1 UNC13D NAP1L4P2 NECAB2 HNRNPA1P28 PRNP TAS2R38 IRAK1 ATP1A1 CS H2BW1 OXCT2 HTR6 SSU72L5 ELF4
RP11-622C24.1 RP11-434D2.11 EEF1A2 ST13P13 CTC-308K20.3 RP4-738P11.4 RP11-550F7.1 GAPDHP69 ACTBP1 POTEKP CCT5P2 TUBB4B SSU72L2 LDHA RP11-244F12.1 KLK9 RP11-216L13.21 SNRPFP1 NSUN2 GRIN2D TPI1P2 SF3B3 ZNF572 PKDREJ MMP14
MMP13 MSN PCNA ARF3 ST13P4 KRT8P13 AC002985.3 ADAR IRX2-DT SH2D2A CCT3 RANP6 SLC25A5 ATP5MF-PTCD1 CYCSP39 ANXA8 SUPT16H WNT10A HK2P1 RP3-323B6.1 RP11-108O10.8 RP11-390G14.1 LPCAT1 RP11-274B21.4 NUP188
PPP1R26 ACTG1P11 ACTG1P2 EIF3B BNC1 SLC7A5 SCDP1 ANKRD63 PGAM1 UCN2 LY6E ARHGAP42P2 PSPH TIMCCP1 HSPE1-MOB4 ATOH7 TP53TG5 SNRPB AC096582.9 CTD-3074O7.11 POLR2A LGALS3BP PCNPP1 RCC2 HOXD9
RP11-447H19.1 RFWD3 HNRNPA3P10 KRT8P48 RPL9P29 RPS2P5 TVP23C-CDRT4 RP11-293I14.2 TPD52L2 SHMT2 VSX2 AGRN BST2 XRCC6P5 EIF4A1P7 NKX1-2 TAGLN2 RP11-343C2.11 RP11-630I5.1 HSPD1 RP11-761N21.2 MKI67 SCRN1 TOMM34 ALDOA
EIF5AP4 RBMXP2 AC097711.1 ADRA1B CYP2F2P NOLC1 BTBD16 DAMA-236L13.20 LMNA KDM1A KRT8P32 VSTM5 GPC1 AC005336.4 SETP14 PSME2P2 ZNF890P TRIM6-TRIM34 YWHAZP4 ACTG1P24 SPANXA1 SPANXA2 MCM4 ENO1 PPIAL4C
